Organism: Rattus norvegicus
Source: miEAA, miRBase Chromosomes precursor

microRNAs (8):
rno-mir-133b rno-mir-149 rno-mir-206 rno-mir-26b rno-mir-30a rno-mir-30c-2 rno-mir-375 rno-mir-7b

microRNA set: Chromosome 9
